Organism: Mus musculus
Source: Rat Genome Database disease ontology annotations
Evidence codes: IAGP association of genotype and phenotype; ISO sequence orthology

Genes annotated directly (1):
- Nr0b1 (nuclear receptor subfamily 0, group B, member 1): IAGP from MouseDO; ISO from OMIM; ISO from ClinVar PMID:10210708

Disease: X-linked adrenal hypoplasia congenita
An adrenal cortical hypofunction that is characterized by a reduction in adrenal gland function resulting from incomplete development of the adrenal cortex and has material basis in the nuclear receptor NR0B1 (DAX1) gene.
Identifier: DOID:0080156
Synonyms: adrenal hypoplasia congenita; AHC; AHCH; AHC WITH HHG; AHC with isolated gonadotropin deficiency; AHX
Parent terms: is a X-linked recessive disease; is a adrenal cortical hypofunction; is a Adrenal Insufficiency
